Organism: Homo sapiens
Source: Enrichr library lncHUB lncRNA Co-Expression
Set type: genes whose expression correlates most with the named gene across public RNA-seq samples
Resource: https://amp.pharm.mssm.edu/lnchub/

Genes (100):
A4GNT, ABCC3, ADAM28, ADAP1, ADRA2A, ANXA10, ANXA4, ARL14, ASPHD2, B3GALT5, B3GNT3, BAIAP2L2, BCL2L15, CALML4, CAPN5, CAPN8, CAPN9, CDC42EP1, CDR2L, CLDN18, CLDN23, CLINT1, CTSE, CYP2S1, CYSTM1,
DAZ1, DAZ2, DAZ3, DAZ4, ELF3, EPS8L1, EPS8L3, F2RL1, FA2H, FER1L6, FOXA3, FOXL1, FOXQ1, FUT2, GALNT4, GATA6, GCNT3, INAVA, INF2, KCNE3, KCNK1, KLF2, KPNA7, LGALS9, LIPH,
LPCAT4, LRRC66, MCU, MOGAT1, MST1R, MTMR11, MUC1, MUC3A, MUC5AC, MUCL3, MYRF, NPC1L1, ONECUT2, OSBPL7, PCDH1, PDE4C, PDX1, PGCKA1, PHLDA2, PLA2G10, PLS1, POC1B-GALNT4, PTPRH, RFLNA, SACK1E,
SDCBP2, SHROOM3, SLC9A1, SLC9A4, SPACA4, SULT1C2, TFF1, TFF2, TJP3, TMBIM1, TMC5, TMEM92, TNFRSF11A, TOR4A, TRAK1, TRNP1, TSPAN8, VASP, VILL, VSIG1, VSIG2, VSTM5, ZBTB7A, ZDHHC7, ZFPM1

Gene set: LINC00443
